Transcription factor: PAX1 (paired box 1)
Species: Homo sapiens
Database: ChEA3 tissue library, heart
Content: genes co-expressed with the factor in samples of this tissue

Co-expressed genes (300):
CHRNB4, CGN, BPIFA1, LRRC4, CHRNA3, KRTAP21-1, CNTNAP4, CACNG4, LRRTM1, RP11-599J14.2, PASK, HMGA1, KRT16P3, IGLON5, CYP26C1, CFC1B, RAB25, MYBL2, RIPPLY3, LRRC63, CBLN2, ART5, ESPL1, OTX1, KRT16P1,
KIF5C, NPY, ISL1, CXCR4, CRYGN, INAVA, KRT8P8, SLC2A3, ITLN2, SMARCD1, WFDC2, GGT2P, NKX3-1, NECAB2, B3GAT1, RAD54L, SALL1, SLC32A1, NKX2-8, DDX11, CDCA7, SKA1, MAGEB3, TIMELESS, CHRNA9,
RUBCNL, UGT3A2, CCNB2, SELENOV, DEPDC1B, ST8SIA3, LYPD6, TTLL4, KRT8, CDC6, COL9A2, POLE, AUNIP, ANO9, FOLR1, FANCA, RP11-771F20.1, LYPD6B, HNRNPA1P20, FOXM1, VANGL2, RFWD3, PGLYRP4, CDCA8, NUDT15,
P2RX2, GGT3P, HHEX, SACK1H, CCKBR, LMNB1, KRT8P45, SSBP3, FBN3, HMGN2P17, TAC3, DMBX1, SLC10A4, CDCA5, PIANP, PAQR8, KIFC1, EZH2, FBL, CDC25C, VAX1, CRB3, KRT18, NKAIN1, VGF,
LRRN1, ANKRD33, IGSF21, GGTLC5P, AC009014.3, BARX1, CELF3, MAB21L4, SP7, PSRC1, SFN, KRT8P31, PLK4, C7orf57, HAPLN4, PROKR1, AADACL3, GARIN1B, INA, ARHGAP40, CHEK1, KIF21B, PAICS, GRM4, RTBDN,
NEMP1, RFC3, PRB3, HLA-G, GPR19, NINL, TUBB2B, SV2A, STMN4, INSM1, APELA, ORC1, RPS4XP22, NCAPH, CIT, ADCY8, SINHCAF, ST8SIA2, LPO, CPSF4, PRIM1, PRRX2, FANCD2, BCL9, WNT5A,
CDCA3, PLK1, STAC, STIL, TCF7, NUP50, HRK, CDC25A, HMGN2P3, H2AZ1, BMPER, ESRP1, SOX14, MACROH2A2, ABCB11, MROH3P, IHH, RAB17, KLC3, GGTLC3, CDC20, NRP2, KIF4A, SBK1, MRPL50P2,
PSTPIP2, TLX3, PTPRN, NCAPD2P1, EPHB2, CENPH, GINS1, PRR36, CAPN13, RMI2, GAD1, UBE2C, NPAS4, MSI1, HJURP, MCM6, RP11-1035H13.3, PNN, GDAP1L1, CKS1B, CEP72, TUBB, INHBE, PYY, SPMIP5,
CHTF18, CELSR3, ST14, NEO1, DGKK, SRSF2, TRBC2, EDARADD, NKX2-3, ENPP7P11, KRT8P22, CDC45, ZNF93, SKA3, MAGEB17, KHDRBS1, GSX2, SPAG5, CFC1, SNRPFP1, DLG5, PTBP1, RRM2, RPL6, PLAU,
SRC, KDF1, DLGAP5, ZBTB39, GRHL2, FGF8, ZWINT, STX3, P3H2, DUSP6, LSR, FANCI, UPP1, CCDC183, ALPL, TMPRSS11E, COL2A1, RESP18, FOXI2, DENND1C, LMTK3, BCRP7, CSNK2A2, SEMA6A, RP11-129B9.1,
PRSS8, PSMC3IP, SPINT1, CLN6, PRDM1, FTLP14, C1orf94, LLNLF-173C4.2, PRSS3P2, SGCZ, CACNA2D2, EFNA2, TCF3, VWCE, RDH12, CABS1, PADI3, NOL4, PRSS1, MCM7, SLBP, ITPR3, AIM2, KRT75, HNRNPUP1,
MCM10, PABPC1L, RPL12P38, TUBB2BP1, LYPD3, CDH1, CDCA4, BCAS3, RNASEH2A, BUB1B, ERHP1, OVOL2, EFS, KRT17P2, RAD51AP1, JPT2, ACTB, FZD5, CLDN7, TPSP2, MASTL, CSRP2, SPRY4, ADAMTS18, FBXO5
